# endoplasmic reticulum mannose trimming

Organism: Xenopus tropicalis
Source: Gene Ontology annotations
Aspect: biological process
Evidence codes: IEA electronic annotation

Any protein alpha-1,2-demannosylation that takes place in the endoplasmic reticulum quality control compartment (ERQC).

Genes annotated directly (3):
- edem1 (ER degradation enhancing alpha-mannosidase like protein 1): acts upstream of or within, IEA
- edem2 (ER degradation enhancer, mannosidase alpha-like 2): acts upstream of or within, IEA
- edem3 (ER degradation enhancer, mannosidase alpha-like 3): acts upstream of or within, IEA

Identifier: GO:1904380
Synonyms: ER mannose trimming; ER protein alpha-1,2-demannosylation; protein alpha-1,2-demannosylation in endoplasmic reticulum; protein alpha-1,2-demannosylation in endoplasmic reticulum quality control compartment; protein alpha-1,2-demannosylation in ER; protein alpha-1,2-demannosylation in ER quality control compartment
Parent terms: is a protein alpha-1,2-demannosylation
